Organism: Xenopus tropicalis
Source: Alliance of Genome Resources disease annotations
Evidence codes: IEA electronic annotation

Associated genes (1):
- cog6 (component of oligomeric golgi complex 6): implicated via orthology, IEA based on COG6 (Hsa)

Disease: congenital disorder of glycosylation type IIl
A congenital disorder of glycosylation type II that has material basis in an autosomal recessive mutation of the COG6 gene on chromosome 13q14.11.
Identifier: DOID:0070264
Synonyms: CDG2L; CDG IIl; CDGIIl; CDG syndrome type IIL; COG6-CGD; COG6-CONGENITAL DISORDER OF GLYCOSYLATION
Parent terms: is a congenital disorder of glycosylation type II; is a autosomal recessive disease
